Term: Smith-Magenis syndrome
Species: Homo sapiens
Database: DISEASES (Jensen lab), knowledge channel; confidence from 1 to 5
Description: A chromosomal deletion syndrome that is characterized by mild-to-moderate infantile hypotonia, minor skeletal anomalies, prepubertal short stature, brachydactyly, ophthalmologic and otolaryngologic abnormalities, peripheral neuropathy, developmental delay, cognitive impairment, and behavioral abnormalities that has material basis in a 3.7-Mb interstitial deletion in chromosome 17p11.2 or sometimes by mutations in the RAI1 gene in the same region.
Identifier: DOID:0060768
Synonyms: 17p11.2 microdeletion syndrome; 17p11.2 Monosomy; Chromosome 17p11.2 Deletion Syndrome; SMCR; Smith-Magenis syndrome chromosome region; SMS
Parent terms: is a chromosomal deletion syndrome; is a Chronobiology Disorders; is a Multiple Abnormalities

Genes annotated directly (1):
- RAI1 (retinoic acid induced 1): confidence 5, MedlinePlus
